# regulation of postsynaptic density protein 95 clustering

Organism: Homo sapiens
Source: Gene Ontology annotations
Aspect: biological process
Evidence codes: IEA electronic annotation; ISS sequence or structural similarity

Any process that modulates the frequency, rate or extent of postsynaptic density protein 95 clustering.

Genes annotated directly (4):
- CRIPT (CXXC repeat containing interactor of PDZ3 domain): involved in, ISS; IEA
- CDH2 (cadherin 2): involved in, IEA
- ZMYND8 (zinc finger MYND-type containing 8): involved in, IEA
- SLC30A1 (solute carrier family 30 member 1): involved in, IEA

Identifier: GO:1902897
Synonyms: regulation of Dlg4 clustering; regulation of post-synaptic density protein 95 clustering; regulation of PSD-95 clustering
Parent terms: is a regulation of protein localization to membrane; is a regulation of postsynaptic density organization
Regulates: regulates postsynaptic density protein 95 clustering
